Organism: Homo sapiens
Source: ChEA3 tissue library, all tissues
Content: genes co-expressed with the factor in samples of this tissue

Co-expressed genes (300):
MARCKSL1P2, RP11-628J14.1, NOG, ANGPT1, FGF12, NBAS, MEIS2, TULP4, SENP5, CCDC175, SYT14, Z97634.3, TSPYL1, SELP, CDIN1, NEUROD1, RNF152, GUCY1A1, DAAM1, ZNF557, MED12L, PTEN, DYTN, SLC60A2P1, PLD5,
RP11-484L7.1, ZSWIM2, PCDHA5, RP11-694O4.1, WHAMMP3, MTUS2, C2orf68, STPG1, MRLN, RP11-24B13.2, RP11-154D6.2, ZNF835, RP11-358L22.2, MARVELD2, BEND2, SLC25A45, CEP44, PAN3, BROX, BCO2, MPIG6B, CHAT, RAD52, CEP43, STON2,
ZNF414, H4C15, SCGN, MEMO1, RP4-635E18.9, PDZD7, STRN3, GUCY1B1, RP11-229P13.2, STMP1, F2RL2, LPIN3, RIC3, THSD7B, DIPK2B, FPGT-TNNI3K, RO60, GCNT4, CNTLN, GSTO2, HTATSF1P1, PHC3, N4BP2L2, RHD, H3-3B,
TFPI, OPRD1, GABRP, NABP1, PRXL2C, SLC48A1, TRPC2, CPEB1, AKAP19, PTGES3L-AARSD1, ASPA, KLLN, NTNG1, TMEM220, PHACTR2, TTPAL, FAM76A, PCDHB1, MARCHF6, WHAMMP2, RGPD5, GCSAML, ZBTB20, MOGAT3, PFKFB2,
RP11-354K4.1, RP11-217O12.1, LIMS3, PLAGL1, SPATA4, CHP1, NOVA2, RP11-617J18.1, PPP1CB, G6PC2, GFI1B, MED17, C1orf174, ICA1, MLLT3, ANTXR1, SH3BGRL2, PRICKLE2, C1orf56, ZNG1A, CRB1, SLC30A8, FNIP1, LEPROT, TMEM68,
BMP5, LHFPL5, PAFAH1B2, NT5C3A, PTGR3, CTD-2521M24.4, PTGS1, UTY, DCP1A, MIER1, MPL, HADH, SVIP, MIR1915HG, SLITRK2, CNOT9, RP11-420K14.2, CAVIN2, ZDHHC2, KRTAP12-3, PCDHGA8, CRPPA, ZNF688, FAM107A, RP11-124L9.1,
LIN7C, GSTM3, CEP41, SRGAP1, ZBTB8B, YWHAQP5, ZNG1C, KLHL28, CHRNA3, LYRM1, ACTR10, ASZ1, C12orf76, PTGES3L, DPP6, PCMTD1, ZNF891, SMIM5, SSBP2, GP6, IAH1, ZBTB8A, RNF150, LRTM1, TCTN2,
DDX11L9, TCF23, MTCYBP18, SEC22B, MBD5, BMPR1B, TOX4, PIAS2, ARIH1, RP11-15G8.1, RP11-1180F24.1, CD34, DNAJC16, PIP4K2A, MAST4, RP11-179A10.2, POC1B, MTHFD2P1, DCAKD, PDE6A, PARVB, PAQR7, USHBP1, ZNF713, PF4V1,
MMD, DMAC2L, MYO15A, PPBPP2, ARGLU1, SOX7, AC000367.1, CIBAR1P2, AC002429.5, ZNF836, MAP3K7CL, SCAND2P, TREML1, RP11-578F21.9, CYP4V2, ZNF662, CEACAM22P, ST8SIA1, INS, TRAPPC2, SLC30A2, ZNF626, AGGF1P1, RP11-307A17.2, TUBB1,
CABP5, C1orf167, ANKS1B, MTCO1P22, ACRBP, ZNF7, TOR1AIP2, CCT6A3P, ZNF568, OLA1P3, RGS18, PF4, ZDHHC15, FBXO48, C10orf95, SCIN, TLX2, C2orf92, TMEM52B, EFHC2, CADM1, TMEM91, RAB2B, TRA2A, RP11-568K15.1,
SCRG1, ETFBKMT, ZNF442, CA13, LIMS1, EYS, RSKR, TMEM105, SRSF6, TMEM40, DMBT1L1, TBC1D24, RAD54L2, BPNT1, ZNF570, LBX1, SSR1, TRIM73, FAM30B, SAG, VSIG10, RP5-928E24.4, TMED4, PLEKHA3, RP11-113I24.1,
WASF2, TRIQK, THAP5, F2RL3, LRATD1, LCLAT1, CTC-543D15.1, FOXP1, PGBD4, CACNB2, SLA2, MAPK1IP1L, SPATA17, EML5, SLC29A4, YPEL5, SMAD9, ESRRG, PAIP2, C2orf81, IBA57, ZNF280D, FAM124A, RP11-452D2.2, SPAG16

Transcription factor: MEIS1 (Meis homeobox 1)
